spinal cord motor neuron cell fate specification (GO:0021520)
Homo sapiens, miEAA, GO Annotations indirect mature

microRNAs (16):
hsa-miR-2052, hsa-miR-887-3p, hsa-miR-3180-5p, hsa-miR-338-3p, hsa-miR-7161-5p, hsa-miR-548u, hsa-miR-5186, hsa-miR-4328, hsa-miR-101-3p, hsa-miR-200a-3p, hsa-miR-4530, hsa-miR-6512-3p, hsa-miR-6720-5p, hsa-miR-4645-3p, hsa-miR-582-5p, hsa-miR-8055
